Compounds and their targets, Probes & Drugs
Organism: Homo sapiens

WAY-307112: NP (cellular pActivity 6.58)
naltrindole: NPBWR1 (biochemical pActivity 5.91); OPRD1 (biochemical pActivity 9.63)
ML181 Analog: NPBWR1 (cellular pActivity 5.96)
ML181 Analog: NPBWR1 (cellular pActivity 6.0)
ML181 Analog: NPBWR1 (cellular pActivity 6.24); MCHR1 (cellular pActivity 5.41)
ML181 Analog: NPBWR1 (cellular pActivity 6.37)
CYM 50769: NPBWR1 (cellular pActivity 6.92)
ML181 Analog: NPBWR1 (cellular pActivity 7.0)
[125I]NPW-23 (human): NPBWR2 (agonist; biochemical pActivity 7.7); NPBWR1 (agonist; biochemical pActivity 9.4)
PD002802: NPC1 (biochemical pActivity 4.99); RAB9A (biochemical pActivity 5.34)
PD228635: NPC1 (biochemical pActivity 5.2); TDP1 (biochemical pActivity 4.3); FTL (biochemical pActivity 4.5)
PD233873: NPC1 (biochemical pActivity 5.25); RAB9A (biochemical pActivity 5.25)
(-)-Benzotetramisole: NPC1 (biochemical pActivity 5.4)
PD232364: NPC1 (biochemical pActivity 5.4); RAB9A (biochemical pActivity 5.25)
PD229026: NPC1 (biochemical pActivity 5.4); RAB9A (biochemical pActivity 5.3); GFER (biochemical pActivity 5.71)
PD225709: NPC1 (biochemical pActivity 5.4); RAB9A (biochemical pActivity 5.45); TDP1 (biochemical pActivity 4.7)
PD148013: NPC1 (biochemical pActivity 5.4); RAB9A (biochemical pActivity 5.5); AMPC (biochemical pActivity 5.95)
WAY-302750: NPC1 (biochemical pActivity 5.4); RAB9A (biochemical pActivity 5.6); AR (cellular pActivity 6.29)
WAY-345128: NPC1 (biochemical pActivity 5.4); RORC (biochemical pActivity 5.7); RAB9A (biochemical pActivity 5.4)
K114: NPC1 (biochemical pActivity 5.44); MTOR (cellular pActivity 4.73)
ML092 Analog: NPC1 (biochemical pActivity 5.45)
ML092 Analog: NPC1 (biochemical pActivity 5.45)
PD227533: NPC1 (biochemical pActivity 5.45)
ML213 Analog: NPC1 (biochemical pActivity 5.45); FTL (biochemical pActivity 4.75); RAB9A (biochemical pActivity 5.5)
WAY-345081: NPC1 (biochemical pActivity 5.45); RAB9A (biochemical pActivity 5.25); AMPC (biochemical pActivity 6.2)
PD228613: NPC1 (biochemical pActivity 5.45); RAB9A (biochemical pActivity 5.55); KDM4E (biochemical pActivity 4.4)
PD228457: NPC1 (biochemical pActivity 5.45); RAB9A (biochemical pActivity 5.6)
WAY-635319: NPC1 (biochemical pActivity 5.45); RAB9A (biochemical pActivity 5.65)
N-(thiazol-2-yl)benzamide: NPC1 (biochemical pActivity 5.45); RAB9A (biochemical pActivity 5.7); RORC (biochemical pActivity 5.0)
N-(4-methoxyphenyl)benzamide: NPC1 (biochemical pActivity 5.45); RAB9A (biochemical pActivity 5.75)
N-phenethylquinoxaline-2-carboxamide: NPC1 (biochemical pActivity 5.45); RAB9A (biochemical pActivity 5.85); GRM1 (cellular pActivity 7.16)
PD230201: NPC1 (biochemical pActivity 5.5); HSP90AA1 (biochemical pActivity 4.97)
PD232575: NPC1 (biochemical pActivity 5.5); LMNA (biochemical pActivity 8.49); RAB9A (biochemical pActivity 5.35)
WAY-653157: NPC1 (biochemical pActivity 5.5); RAB9A (biochemical pActivity 5.45)
PD233271: NPC1 (biochemical pActivity 5.5); RAB9A (biochemical pActivity 5.55); FTL (biochemical pActivity 4.3)
N-(3,4-dichlorophenyl)benzamide: NPC1 (biochemical pActivity 5.5); RAB9A (biochemical pActivity 5.8)
WAY-226706: NPC1 (biochemical pActivity 5.5); TGR (biochemical pActivity 4.3); RAB9A (biochemical pActivity 5.6)
Cabreuvin: NPC1 (biochemical pActivity 5.55); MAPT (biochemical pActivity 4.4); RAB9A (biochemical pActivity 5.85)
N-cyclooctylthiophene-2-carboxamide: NPC1 (biochemical pActivity 5.55); RAB9A (biochemical pActivity 5.4)
PD231896: NPC1 (biochemical pActivity 5.55); RAB9A (biochemical pActivity 5.4)
